Set: H3K4me3 placenta mm9
Species: Mus musculus
Database: Enrichr library ENCODE Histone Modifications 2015
Set type: genes marked by a histone modification in a cell type, from ChIP-seq
Resource: http://genome.ucsc.edu/ENCODE/downloads.html

Genes (2000):
0610039K10Rik, 1110004F10Rik, 1110038F14Rik, 1500009L16Rik, 1700003E16Rik, 1700003M07Rik, 1700028I16Rik, 1700028K03Rik, 1700030J22Rik, 1700064M15Rik, 1700065D16Rik, 1700067K01Rik, 1700096K18Rik, 1700101I11Rik, 1810021B22Rik, 1810034E14Rik, 1810055G02Rik, 2310001K24Rik, 2310022A10Rik, 2310034G01Rik, 2310069G16Rik, 2810405F15Rik, 2900005J15Rik, 2900097C17RIK, 3010001F23Rik,
3110040N11Rik, 4921536K21Rik, 4930404I05Rik, 4930429B21Rik, 4930503L19Rik, 4930520O04Rik, 4930555B11Rik, 4930581F22Rik, 4931419H13Rik, 4933404O12Rik, 4933405D12Rik, 4933408J17Rik, 4933427E11Rik, 5730409E04Rik, 5730522E02Rik, 6430571L13Rik, 9230116N13Rik, 9330020H09Rik, 9530080O11Rik, A730056A06Rik, A830018L16Rik, A930001C03Rik, A930011G23Rik, A930024E05Rik, AA388235,
AA465934, Aar2, Aatf, Aatk, Abca1, Abcb6, Abcb9, Abcf1, Abcg4, Abhd6, Acaa2, Accs, Acd, Ace, Acer2, Acot1, Acox1, Acsf2, Actn2, Actr1b, Actr3b, Actrt3, Acvr1, Acvr1c, Acy1,
Acyp2, Adad1, Adam22, Adamts10, Adamts20, Adamts3, Adamtsl4, Adap1, Adap2, Adat2, Adgb, Adgra1, Adgrg2, Adi1, Adissp, Ado, Adra1b, Adra1d, Adra2b, Afap1l1, Agap3, Agbl4, Agbl5, Agl, Agpat2,
Ahr, AI413582, AI464131, AI661453, AI836003, Aifm1, Aifm3, AK129341, Ak3, Akain1, Akap5, Akr1e1, Alcam, Aldh1a2, Aldh6a1, Alg14, Alkal1, Alkbh2, Alkbh3, Alox5, Alpk3, Amer1, Amer3, Amz2, Anapc4,
Ang, Ankef1, Ankrd26, Ankrd29, Ankrd34b, Ankrd37, Ankrd45, Ankrd6, Ano1, Ap1m1, Ap1m2, Ap1s2, Ap3m2, Apc, Aph1a, Aph1b, Apmap, Aptx, Aqp3, Arap1, Areg, Arf3, Arf4, Arfgap2, Arfgef3,
Por, Arhgap11a, Arhgap10, Arhgap33, Arhgap35, Arhgap4, Arhgap8, Arhgef10, Arhgef12, Arhgef18, Arhgef25, Arhgef37, Arhgef39, Arid1a, Arl14ep, Arl2bp, Arl6, Arl5b, Arpin, Arsg, Arsj, Ascc2, Bnc1, Asrgl1, Asxl1,
Atad1, Atf7, Atf7ip, Atg101, Atox1, Atp10d, Atp12a, Atp1a3, Atp2c2, Atp5f1b, Atp5pf, Atp6v0e, Atp6v1c2, Atp6v1h, Atp7a, Atp8b3, Atp8b5, Atrip, B4galnt2, B4galnt3, B4galt2, B4galt7, B930059L03Rik, Bag2, Barx1,
Bbs12, Bbs5, BC002163, BC005537, BC005764, BC016579, BC018507, BC022687, BC023829, BC031181, BC052040, BC053749, BC056474, BC068157, Bckdha, Bckdk, Bcl9, Bend6, Bhlhe41, Bicc1, Bin2, Bin3, Bkgd, Blmh, Bloc1s2,
Bltp3a, Bmp8b, Bms1, Bmyc, Bola2, Bola3, Bpgm, Brd7, Brf2, Brinp2, Brms1, Brpf1, Bscl2, Bsn, Btbd8, Bud23, C1d, C1ql1, C1qtnf4, C230035I16Rik, C330018D20Rik, C920021L13Rik, Ca13, Ca2, Ca8,
Cacna1b, Cacnb1, Cacnb2, Cadm1, Camk1, Camk1d, Camk2n1, Camkk1, Camkv, Capn2, Capns1, Caprin2, Cask, Casp3, Cav2, Cbarp, Cblc, Cbx5, Cbx7, Cc2d1a, Ccdc112, Ccdc13, Ccdc14, Ccdc158, Ccdc160,
Ccdc181, Ccdc30, Ccdc43, Ccdc57, Ccdc66, Ccdc68, Ccdc69, Ccdc97, Ccnh, Ccnyl1, Ccp110, Ccz1, Cd151, Cd274, Cd55, Cda, Cdc14b, Cdc37, Cdc37l1, Cdc42ep1, Cdca5, Cdh1, Cdh22, Cdh4, Cdhr1,
Cdk16, Cdk5, Cdk5r2, Cdk5rap2, Cdk6, Cdkl1, Cdkl2, Celf5, Cemip, Cenpk, Cenpn, Cenpo, Cenpp, Cenpt, Cep120, Cep164, Cep20, Cep63, Cep70, Cep76, Cep85, Cep89, Cers1, Cetn2, Cfap100,
Cfap206, Cfap299, Cfap36, Cfap410, Cfap43, Cfap58, Cfap77, Cfap96, Cftr, Cgref1, Chaf1a, Chchd3, Chchd4, Chdh, Chfr, Chlsn, Chmp1b2, Chmp4c, Chrd, Chrm2, Chrna3, Chrna4, Chrna7, Chst10, Chst13,
Cib2, Cipc, Cirbp, Ciz1, Cklf, Cks1b, Clcn6, Cldn11, Cldn23, Clec2l, Clgn, Clic1, Clmb, Clstn1, Clstn2, Clvs2, Cmtr2, Cnih2, Cnih3, Cnksr1, Cnksr2, Cnot8, Cnrip1, Cnst, Coa3,
Col25a1, Col5a3, Col6a2, Colec12, Commd1, Comtd1, Cop1, Copb1, Cope, Cops6, Copz1, Coq5, Coro1b, Cox19, Coxfa4l3, Cped1, Cplane1, Cpped1, Cpt1a, Crabp1, Crlf1, Crnde, Crtc1, Cryl1, Csnk1a1,
Csnk1g2, Cstpp1, Ctbs, Ctc1, Cthrc1, Cuedc2, Cul2, Cul9, Cuta, Cx3cl1, Cxcr4, Cyb561, Cyb561d1, Cyb5a, Cyb5r1, Cybrd1, Cyp20a1, Cyp26a1, Cyp2r1, Cyp46a1, Cyyr1, Czib, D130017N08Rik, D130043K22Rik, D17H6S53E,
D430019H16Rik, D430041D05Rik, D630045J12Rik, D930007P13Rik, D930032P07Rik, D930048N14Rik, Daam2, Dach2, Dagla, Dapk1, Dapk2, Dcbld2, Dcdc2a, Dchs1, Dclk2, Dclre1b, Dcps, Dctpp1, Dcun1d3, Ddah2, Ddit4l, Ddn, Ddt, Ddx25, Ddx4,
Deaf1, Decr2, Depdc7, Dera, Derl1, Desi1, Dgat1, Dgka, Dgkg, Dgkh, Dhdds, Dhdh, Dhfr, Dhrs4, Dhrs7, Hrh2, Dhx30, Dhx37, Dhx38, Diaph3, Dip2a, Dipk1c, Disc1, Disp3, Dlgap2,
Dlgap3, Dmac2, Dmbx1, Dmc1, Dmgdh, Dmrt2, Dmrta2, Dmxl1, Dmxl2, Dnaja2, Dnajc12, Dnajc14, Dnajc16, Dnajc2, Dnajc27, Dnajc4, Dnajc6, Dnm1, Dnph1, Doc2b, Dock10, Dock4, Dock8, Dock9, Dok5,
Dpf1, Dph1, Dph6, Dpp8, Dpysl5, Drd1, Dscam, Dsn1, Dtd2, Dusp10, Dusp15, Dusp22, Dusp26, Dusp5, Dync1i1, Dync2li1, Dyrk2, Dyrk3, E130304I02Rik, E130308A19Rik, E2f5, Ebag9, Ech1, Echs1, Edc4,
Eef1akmt1, Eepd1, Efcab11, Efcab7, Efl1, Efna3, Eftud2, Egflam, Ehbp1, Ehbp1l1, Ehd2, Ehd3, Eid2, Eif2ak2, Eif2b1, Eif2d, Eif5a, Elapor2, Elavl4, Ell3, Elmod1, Eln, Eloc, Elp6, Emc3,
Emd, Emid1, Eml2, Enkd1, Eno2, Enox1, Enpp4, Entpd3, Eogt, Hlf, Ephb2, Ephb3, Epm2a, Ercc2, Ercc6l, Eri2, Eri3, Esam, Espn, Esrra, Etv5, Evc, Evpl, Exosc9, F2r,
F3, Faap100, Fads2, Fam131c, Fam162a, Fam163b, Fam171b, Fam174c, Fam216a, Fam241b, Fam3c, Fam89a, Fan1, Fancg, Fars2, Fasn, Fbln5, Fbn2, Fbxl12os, Fbxo17, Fbxo41, Fbxo43, Fcho1, Fdft1, Fem1a,
Fgf11, Fgf13, Fgf22, Firre, Fjx1, Flcn, Flii, Flot1, Flrt3, Flywch2, Fmn1, Fmnl1, Fmnl2, Fndc5, Fnip2, Foxi3, Foxl2, Foxred2, Fra10ac1, Frmd3, Frmd6, Frmd8, Frmpd1, Frs2, Frs3,
Fry, Frzb, Fsd1l, Fstl3, Ftx, Fyb2, Fzd9, Fzr1, G6pdx, Gabbr2, Gabra2, Gabrg3, Azin2, Galnt14, Galnt18, Galnt6, Galnt9, Ganab, Ganc, Garem2, Gas2, Gas2l3, Gata3os, Gata4, Gatm,
Gba2, Gbx2, Gcc2, Gcsh, Rgs16, Gdf1, Gdf6, Gdf7, Gdi1, Gdpd1, Gem, Gemin2, Gemin6, Gemin7, Gemin8, Gfpt2, Gfra1, Ggact, Ggcx, Ggh, Ggnbp1, Ggt7, Gins4, Gipc2, Gipc3,
Gjd2, Gjd2os, Gk5, Glb1l2, Glcci1, Glipr2, Glis1, Glis3, Glp1r, Glrb, Gltp, Gm10778, Gm12522, Gm14207, Gm14379, Gm16675, Gm266, Gm3230, Gm4890, Gm53, Gmeb2, Gmppb, Gmpr, Gnaz, Gnptab,
Gnptg, Golga1, Golm1, Gorab, Gpat3, Gpc5, Gpn1, Gpr137b-ps, Gpr153, Gpr156, Gpr162, Gpr176, Gpr37, Gpr4, Gpr68, Gpr75, Gprasp3, Gprc5a, Gprin1, Gprin2, Gps2, Gpt2, Gpx7, Grin1, Grk2,
Grk3, Grm2, Grwd1, Gsdmd, Gsdme, Gss, Gstm4, Gsto2, Gstp1, Gtf2a1, Gtf2ird1, Gtf3c1, Gtf3c2, Gtf3c3, Gtpbp10, Gtpbp3, Gusb, Gxylt2, H2ac10, H2ac11, H2ac12, H2ac13, H2ac15, H2ac21, H2ac22,
H2ac6, H2ac7, H3c1, H3c10, H3c11, H3c13, H3c2, H3c3, H3c4, H3c6, H3c8, H4c1, H4c2, H4c4, Hacd4, Haghl, Hapln4, Haus2, Haus3, Hccs, Hcrtr1, Hdac1, Hdac11, Hdac8, Hddc3,
Hdhd3, Hectd1, Hells, Hexa, Hfm1, Hhip, Hibadh, Hid1, Hif3a, Hilpda, Hint3, Hip1, Hmcn1, Hmg20a, Hmgcll1, Hmx2, Hnrnph2, Hnrnph3, Hook2, Hoxa11os, Hoxd13, Hpcal4, Hpf1, Hps1, Hs1bp3,
Hs3st6, Hsd17b11, Hsd17b7, Hsf4, Hsp90b1, Hspa12b, Hspa4l, Hspb6, Hyal2, Ica1l, Icam1, Icam5, Ice2, Id4, Ifitm10, Ifnlr1, Ift172, Ift25, Ift46, Ift52, Ift54, Ift57, Ift74, Igf1r, Igsf9,
Igsf9b, Il20ra, Ildr2, Inka1, Ino80b, Inpp5b, Insrr, Ipo7, Iqgap3, Irak2, Irak3, Irf8, Irx2, Irx4, Isl2, Itfg2, Itga2, Itga4, Itga6, Itga8, Itga9, Itpka, Itpripl1, Izumo4, Jade2,
Jakmip3, Jdp2, Jhy, Jmjd1c, Jpt2, Jrk, Kank1, Kank3, Kank4, Kat14, Kbtbd12, Kcna2, Kcnh1, Kcnh2, Kcnh6, Kcnip2, Kcnj10, Kcnj11, Kcnn1, Kcnq1, Kcnq2, Kcns1, Kcnt1, Kcp, Khdrbs2,
Kif11, Kif16b, Kif17, Kif1c, Mpp1, Kif3c, Kifc2, Klf15, Klf2, Klf8, Klhdc1, Klhl17, Klhl29, Klhl32, Klk8, Knop1, Krcc1, Krtcap2, Ksr1, Ksr2, Ky, Kyat3, L1cam, Lacc1, Lama3,
Larp6, Lbx1, Ldlrad4, Lepr, Leprotl1, Lgmn, Lgr6, LHFP, Lhfpl2, Lhfpl3, Lhx1os, Lhx2, Limd2, Limk1, Lims2, Lin7b, Lingo2, Lingo3, Lipg, Tbx1, Lix1l, Lmf1, Lmtk3, LOC100861615, Lockd,
Lpcat1, Lpcat3, Lpin1, Lratd1, Lrfn1, Lrfn3, Lrmda, Lrp6, Lrrc14, Lrrc20, Lrrc27, Lrrc36, Lrrc57, Lrrc59, Lrrc7, Lrrc73, Lrrc8c, Lrrc9, Lrrk2, Lsamp, Lsm12, Lss, Ltbp4, Ly75, Lyrm4,
Lyrm7, Lysmd3, Macrod1, Maff, Mageb3, Mageh1, Mall, Mamld1, Map2, Map2k5, Map3k10, Map3k15, Map3k3, Map4k2, Map7d2, Mapk4, Mapk7, Mapkapk2, Mapre3, Marchf10, Marchf11, Marchf2, Marchf7, Marchf8, Marchf9,
Mark1, Mast1, Mastl, Matcap1, Matk, Maz, Mbd6, Mbnl3, Mboat1, Mcc, Mcee, Mcidas, Mcm3, Mcm3ap, Mcm6, Mcm8, Mcmdc2, Mctp2, Mcts1, Me2, Meak7, Med11, Med17, Med18, Med25,
Mei4, Meiob, Mertk, Met, Metap1d, Metrn, Mettl13, Mettl4, Mettl5, Mfap1a, Mfap1b, Mfsd2b, Mfsd6, Mgat5b, Mgst3, Mical1, Micu3, Mid1ip1, Mideas, Mien1, Miga1, Minpp1, Mir1199, Mir137, Mir1893,
Mir207, Mir210, Mir212, Mir2861, Mir3091, Mir34b, Mir3960, Mir484, Mir5100, Mir5126, Mir5131, Mir5132, Mir5133, Mir574, Mir9-1, Mitf, Mixl1, Mknk1, Mks1, Mlkl, Mmadhc, Mmgt1, Mme, Mmp16, Mmp17,
Mmp25, Mmp28, Mob2, Mob3b, Mogat2, Mon1a, Mon1b, Mospd4, Mpdz, Mpzl3, Mrap2, Mroh5, Mrpl16, Mrpl2, Mrpl32, Mrpl45, Mrpl48, Mrpl54, Mrpl55, Mrps17, Mrps23, Mrps5, Msmo1, Msn, Msrb3,
Msx1, Mt1, Mtcp1, Mtg2, Mtmr4, Mtmr9, Mtr, Mtrf1, Mtss2, Mtus1, Mtus2, Mybbp1a, Mycl, Mydgf, Myef2l, Myh14, Myo5b, Myrip, Myzap, N28178, N4bp3, Naa16, Naa38, Naaa, Nabp2,
Nanos1, Nans, Nat8f4, Naxe, Nbeal1, Ncapd2, Nckap1, Ncmap, Ncs1, Ndufa8, Ndufaf1, Ndufb10, Ndufb6, Ndufb8, Ndufs2, Ndufs5, Nebl, Necab3, Negr1, Nek7, Neu3, Neurl1b, Nf1, Nfatc2, Nfatc2ip,
Nfrkb, Nhej1, Nhlrc1, Nipal1, Nipal2, Nipal4, Nipsnap1, Nkd1, Nkd2, Nkiras2, Nkrf, Nkx2-2os, Nkx3-1, Nkx3-2, Nkx6-1, Nkx6-2, Nme4, Nme6, Nmral1, Nmt2, Nnt, Nod1, Nol10, Notch3, Nox4,
Npas1, Npat, Nphp1, Npl, Nr1d1, Nr4a1, Nrdc, Nrde2, Nrg2, Nrip3, Nrk, Nrros, Nrsn1, Nrtn, Nsun3, Nsun4, Nsun7, Nt5c, Nt5c1a, Nt5m, Ntf5, Ntn1, Ntrk1, Nuak1, Nudcd1,
Nudt14, Nudt18, Nudt9, Nup62, Nup93, Nup98, Nusap1, Nutf2-ps1, Nxpe3, Nxph3, Nynrin, Ocln, Odad4, Ofd1, Ogdhl, Ogfod3, Ogg1, Olfm1, Olfml2a, Olfml2b, Olig2, Onecut1, Opa3, Opn3, Oprd1,
Optn, Orai2, Orc5, Osmr, Osr2, Oxld1, P2rx4, P2rx5, P2ry2, P4htm, Pabpc5, Pacrgl, Paip2, Papolb, Paqr5, Paqr7, Paqr8, Paqr9, Parp4, Paxip1, Pbdc1, Pbk, Pbx2, Pbx4, Pcdh8,
Pcdhac2, Pcdhgc3, Pced1b, Pcgf6, Pcnx2, Pcsk7, Pcyox1l, Pcyt2, Pdcl3, Pde6d, Pde7b, Pdgfd, Pdgfrl, Pdha1, Pdk3, Pdpn, Pds5a, Pear1, Peg12, Pelo, Per1, Per3, Pex11a, Pex11g, Pex5l,
Pfas, Pfdn2, Pfkfb3, Pgap1, Pgap2, Pgcka1, Phactr2, Pheta1, Pheta2, Phf19, Phf7, Phlda2, Phldb2, Phospho2, Phox2a, Phpt1, Pias4, Pigg, Pigo, Pigu, Pih1d1, Pik3ap1, Pim1, Pip4k2a, Pisd,
Pitrm1, Pitx3, Pkd2l2, Pkdrej, Pkia, Pla2g6, Plaat5, Plagl2, Plau, Plcb3, Plcg1, Plcl1, Pld1, Pld6, Plek2, Plekhf1, Plekhg6, Plekhh3, Plekho2, Plin5, Pllp, Plpp2, Plpp5, Plppr1, Plppr5,
Plscr3, Plvap, Plxdc1, Plxdc2, Plxna3, Pnkd, Pnma8b, Pnpt1, Poglut1, Poglut2, Poldip2, Pole2, Pole3, Pole4, Polr1g, Polr2a, Polr2e, Polr2f, Polr3a, Polr3b, Polr3gl, Polrmt, Pomk, Pou2f3, Pou4f1,
Ppara, Ppat, Ppfia2, Ppic, Ppie, Ppig, Ppl, Ppp1r13l, Ppp1r14a, Ppp1r2-ps3, Ppp1r36, Ppp1r3f, Ppp4r4, Praf2, Pramel12, Prdx5, Prickle2, Prkcb, Prkcg, Prkg2, Prkx, Prmt2, Prob1, Prok2, Prorp,
Prorsd1, Pros1, Proser1, Prox1, Prpf3, Prpf40b, Prr13, Prr16, Prr23a1, Cap1, Prtg, Prune2, Prxl2a, Psmc5, Psme1, Ptcd3, Ptch1, Ptges3l, Pthlh, Ptpn21, Ptpn3, Ptpn4, Lars1, Ptprm, Ptprs,
Ptpru, Ptprz1, Pts, Pus10, Pvt1, Pwwp3b, Pxmp2, Pmp22, Pygb, Pygl, Pygo1, Qpctl, Qrfprl, Qser1, Rab10os, Rab11fip3, Rab11fip4, Rab13, Rab1b, Rab33a, Rab3gap2, Rab3ip, Rab4a, Rab4b, Rab5c, Rab9b,
Rabggta, Rabif, Rad51ap2, Raet1a, Ralgapa2, Ralyl, Ranbp6, Rap1gap2, Rapgef3, Rasa3, Rasgef1a, Rasl10a, Rasl12, Rasl2-9, Rbfa, Rbm3os, Rbm48, Rbms1, Rc3h2, Rchy1, Rcsd1, Rell2, Rem1, Reps1, Reps2,
Rer1, Rex1bd, Rexo5, Rfc3, Rfc5, Rfx2, Rfx6, Rfx7, Rfx8, Rgl1, Rgp1, Rgs11, Rgs19, Rgs22, Rgs6, Rgs9, Rhbdl3, Rhbg, Rhobtb3, Rhpn1, Ric3, Ric8b, Rimkla, Rims4, Riok3,
Ripply2, Ripply3, Rit1, Rnase4, Rnaseh2b, Rnd2, Rnf114, Rnf121, Rnf122, Rnf144a, Rnf144b, Rnf181, Rnf5, Rnf6, Rnft1, Robo3, Rp2, Rpe, Rpp25, Rpp40, Rprd1b, Rprd2, Rprm, Rps19, Rps6kb2,
Rps6kc1, Rragb, Rrp36, Rrp9, Rsad1, Rsph3b, Rspo4, Rtkn, Rxrg, Sack1f, Sacm1l, Sae1, Samd10, Samd14, Sav1, Sbds, Sbk1, Sbspon, Scamp1, Scamp5, Scara3, Scarna2, Scfd1, Scly, Scn1b,
Scn5a, Scnn1b, Sco2, Scpep1, Sct, Sdc2, Sdc4, Sde2, Sec11c, Sec13, Sec14l2, Sec24b, Sec24d, Selenow, Sema3e, Sema4d, Sema5a, Sema6a, Sema6b, Sema6d, Sepsecs, Sertad3, Sertm1, Set, Aig1,
Wbp4, Sap130, Sfi1, Sfrp4, Sfxn3, Sfxn5, Sgcb, Sgpp2, Sgta, Sh2b1, Sh3bp1, Sh3bp4, Sh3bp5, Sh3gl2, Sh3gl3, Sh3pxd2a, Sh3yl1, Shank3, Shcbp1l, Shisa5, Shisa7, Shisal2a, Shkbp1, Shmt1, Shroom2,
Sim2, Sipa1, Sipa1l1, Sir2l1, Skil, Slc10a4-ps, Slc12a2, Slc12a9, Slc13a5, Slc16a12, Slc16a2, Slc19a1, Dda1, Slc1a1, Slc22a23, Slc22a5, Slc25a17, Slc25a27, Slc25a38, Slc25a4, Slc25a42, Slc25a53, Slc29a1, Slc29a3, Slc2a10,
Slc2a8, Slc35a4, Slc35b1, Slc35b2, Slc35d2, Slc35e3, Slc36a4, Slc38a12, Slc38a6, Slc39a13, Slc40a1, Slc43a3, Slc44a2, Slc44a3, Slc46a3, Slc47a1, Slc50a1, Slc60a1, Slc67a2, Slc6a3, Slc6a4, Slc7a4, Slc7a8, Slc8b1, Slc9a3,
Slc9a7, Slitrk4, Smad9, Smarca5-ps, Smarcd1, Smdt1, Smg6, Smim10l2a, Smim43, Smim8, Smkr1-ps, Smtn, Smug1, Snai2, Snap47, Snap91, Snapc1, Snapin, Snhg11, Snhg4, Snora78, Snord49b, Snord55, Snrnp70, Snta1,
Snx11, Snx15, Snx21, Snx22, Snx7, Sobp, Socs1, Socs4, Sohlh2, Sord, Sowahb, Sox12, Sox21, Sox7, Sp9, Spaca1, Spaca9, Spag16, Spata18, Spata32, Spata6l, Spata7, Spc24, Spcs1, Spcs2,
Spdyaos, Spire2, Spmap2l, Spmip4, Spock1, Spout1, Spryd4, Sptbn4, Sptlc2, Sqle, Srcin1, Ssh1, Ssh3, Sspn, Ssr2, Sstr4, St13, St3gal4, St3gal6, St6galnac3, St8sia6, Stac, Stam2, Stard4, Stard5,
Steap1, Steap4, Stk26, Stk31, Stk32a, Stk33, Stk38, Stk39, Stn1, Stoml2, Stpg2, Stt3a, Stx11, Stx1a, Stx8, Stxbp2, Sult2b1, Sun3, Supt5, Supt6, Supv3l1, Sv2a, Sv2c, Syn1, Syndig1l,
Syngr3, Synj1, Synm, Synpo2, Syp, Sypl2, Syt10, Syt12, Syt15, Syt16, Syt2, Tada2a, Taf11, Taf15, Taf6, Taf8, Taf9, Tagln2, Tango2, Taok2, Tatdn2, Tbc1d13, Tbc1d22b, Tbc1d32, Tbl1x,
Tbl2, Tbl3, Tbx15, Tbx20, Tcf19, Tcf7l1, Tcof1, Tcp11l1, Tdrd1, Tdrkh, Tert, Tesc, Tex2, Tex22, Tfcp2l1, Tfpt, Tgfbi, Tgm2, Themis2, Thoc6, Thra, Thumpd3, Tifa, Tigar, Tigd3,
Timm17b, Timm44, Tjap1, Tjp1, Tle2, Tle6, Tll2, Tlr2, Tlx2, Tm9sf1, Tmbim4, Tmc7, Tmed1, Tmed4, Tmeff2, Tmem108, Tmem117, Tmem120a, Tmem128, Tmem130, Tmem131, Tmem132a, Tmem14a, Tmem150a, Tmem151a,
Tmem170, Tmem170b, Tmem177, Tmem179, Tmem184a, Tmem200c, Tmem214, Tmem218, Tmem26, Tmem37, Tmem38a, Tmem53, Tmem59l, Tmem63a, Tmem64, Tmem68, Tmx1, Tmx2, Tnfaip2, Tnfaip8l3, Tnrc18, Toe1, Tomm20l, Top1mt, Top3b,
Topbp1, Tor1a, Tor1b, Tor3a, Tox3, Tpcn1, Tpcn2, Tpd52l2, Tpgs2, Tprkb, Tradd, Traf5, Tram1l1, Trappc3, Trappc6b, Trappc8, Trdmt1, Trf, Trim23, Trim3, Trim36, Trim44, Trim45, Trim56, Trip10,
Triqk, Trmt10b, Trmt2b, Trp53bp1, Trp53i13, Trp73, Trpm6, Tsc2, Tsfm, Tshz2, Tspan14, Tspan15, Tspan33, Tspan7, Tspo, Tspyl2, Ttbk1, Ttc1, Ttc21b, Ttc34, Ttc8, Ttll1, Ttll3, Tub, Tuba1c,
Tuba8, Tulp3, Tzmp1, Uaca, Uba2, Ubap2l, Ubash3b, Ube2e2, Ube2ql1, Ube2r2, Ube2t, Ube3d, Ubiad1, Ubl4a, Ubr4, Ubtd1, Ubxn6, Ubxn8, Uckl1, Ugcg, Uggt2, Ugt8a, Ulk4, Umps, Uncx,
Urgcp, Usf1, Usf3, Usp10, Usp11, Usp15, Usp18, Usp25, Uvssa, Vamp4, Vamp5, Vars2, Vav2, Vax2, Vmp1, Vps13a, Vps28, Vps35l, Vps37c, Vps37d, Blm, Vps51, Vps72, Vstm2a, Vstm2b,
Vti1a, Vwa2, Wasf2, Washc5, Wdr1, Wdr17, Wdr31, Wdr44, Wdr54, Wdr72, Wdr91, Whrn, Wipi1, Wnt2, Wrap73, Xkr4, Xkr6, Xpo5, Xpo6, Ybey, Yju2, Yju2b, Ypel1, Ypel3, Ythdc2,
Ywhaq, Zbtb22, Zbtb45, Zc3h12b, Zdhhc1, Zdhhc12, Zfand1, Zfhx2, Zfp106, Zfp109, Zfp185, Zfp236, Zfp24, Zfp28, Zfp3, Zfp354a, Zfp362, Zfp36l1, Zfp37, Zfp383, Zfp385a, Zfp385b, Zfp389, Zfp395, Zfp429,
Zfp451, Zfp457, Zfp459, Zfp512b, Zfp516, Zfp553, Zfp558, Zfp563, Zfp572, Zfp597, Zfp612, Zfp619, Zfp641, Zfp667, Zfp691, Zfp697, Zfp7, Zfp712, Zfp729a, Zfp738, Zfp768, Zfp770, Zfp78, Zfp784, Zfp786,
Zfp879, Zfp940, Zfp959, Zfp975, Zfp994, Zfr2, Zfyve28, Zim1, Zkscan16, Zkscan2, Zkscan5, Zkscan6, Zmat2, Zmat4, Zmym1, Zmym4, Zmym6, Zmynd15, Znhit6, Znrf2, Znrf3, Zranb2, Zswim5, Zyg11a
